biotin biosynthetic process
Candida tropicalis MYA-3404, Gene Ontology annotations

The chemical reactions and pathways resulting in the formation of biotin, cis-tetrahydro-2-oxothieno(3,4-d)imidazoline-4-valeric acid.

Identifier: GO:0009102
Synonyms: biotin anabolism; biotin biosynthesis; biotin formation; biotin synthesis; vitamin B7 biosynthesis; vitamin B7 biosynthetic process
Parent terms: is a biotin metabolic process; is a water-soluble vitamin biosynthetic process; is a sulfur compound biosynthetic process; is a monocarboxylic acid biosynthetic process
Aspect: biological process
Evidence codes: IEA electronic annotation

Genes annotated directly (3):
- BIO2 (biotin synthase): acts upstream of or within, IEA
- CTRG_05854 (adenosylmethionine-8-amino-7-oxononanoate transaminase): acts upstream of or within, IEA
- CTRG_05853 (dethiobiotin synthase): acts upstream of or within, IEA
